Organism: Homo sapiens
Source: GenCC gene-disease validity submissions

Genes (1):
- TRIOBP (TRIO and F-actin binding protein): strong (autosomal recessive, Labcorp Genetics (formerly Invitae)) PMID:248078 PMID:249572; definitive (autosomal recessive, Laboratory for Molecular Medicine); strong (autosomal recessive, PanelApp Australia) PMID:16385457 PMID:16385458

Disease: autosomal recessive nonsyndromic hearing loss 28
Identifier: MONDO:0012355
